craniofacial phenotype
Mus musculus (genes given as human orthologs), Harmonizome dataset MPO Gene-Phenotype Associations

Link: http://www.informatics.jax.org/searches/Phat.cgi?id=MP:0005382
Set type: phenotype
Association: gene-phenotype associations from phenotyping studies of knockout mice
Measurement: association by various assays depending on phenotype

Genes (821):
NECTIN3, MITF, SUFU, TGFB2, VCL, GPC3, AXIN1, LAMA5, MED12, PAX6, KIF7, FGFR2, KAT7, SLC4A4, HOXA2, NRP2, EVC, ERP44, RHOBTB3, HDAC4, PRDM16, SCUBE1, CREB3L2, HOXD1, IFT25,
PDGFRA, RGMA, DLC1, ITGB8, PGAP1, EDAR, IL10, TP73, FOS, AMER1, CLCN5, TRIP11, RFNG, RXRA, H2BC11, KITLG, HAPLN1, ANO6, ZNF423, RPGRIP1L, PKD1, FOXP2, TNFRSF11B, DNAH5, SMAD1,
PTH, SUMO1, IL1R1, FOXG1, MAP3K11, AP2B1, DSC1, MTA2, KIF14, SDCCAG8, VDR, HOXC13, RAX, MARCHF5, IFT88, OR8A1, CLPS, MDGA2, EMX2, VANGL2, JMJD6, LAMC2, NFIC, SUMF1, HOXA3,
TNFRSF11A, EFNB1, CHST11, FAT1, CBL, HIC1, RARB, TTC8, LUZP1, RECQL4, GTF2I, GAD1, RYR1, CPAP, GUSB, PITX1, SLC25A21, PTPN11, ZMIZ1, HS2ST1, NF2, FGFRL1, GABRB3, ALPL, BRD2,
DYNC2H1, SMAD7, STK11, PEX11B, ABI1, SSBP3, BMP1, MMP2, NPC1, RSPO2, PSTPIP2, MYO5A, CC2D2A, FGF6, APH1A, HOXB8, PLAU, KAT6A, DSG3, TRPS1, HYAL2, CNGA2, ITGA4, CELSR1, MEF2C,
WNT9B, ADAMTS6, TGFB3, POSTN, EFNB2, GSX1, ALX1, CEP290, ZC3HC1, MARCKS, TCIRG1, ANKH, RAD23B, TFAP2A, CSRNP1, SALL3, LLGL1, VPS54, ARID5B, EDARADD, MKKS, TBX10, EDN1, AMBN, NXN,
OTULIN, SLX4, CHST14, VAX1, ADGRA2, LRIG1, HPS5, CTNNBIP1, SH3PXD2B, RASA1, DHCR7, INHBA, FOXP3, OVOL2, UBE3B, PDS5B, BARX1, IFT172, CFTR, PTHLH, CASP9, SHARPIN, PIGA, ANTXR1, ACD,
SGSH, MYSM1, MKS1, DNAI1, TP53, GATA3, CITED2, B3GNT2, FAM20A, LTBP1, OCA2, DLG1, BLOC1S3, SLC39A2, SLC27A4, XPNPEP1, UHRF1, ITGB1BP1, LMX1A, SOX5, NFIX, HOXB2, SHOX2, SLC39A4, SP6,
DNAAF4, ISL1, IL12B, UBR5, PC, KRT5, RAD17, HIF1A, CHL1, RPL27A, LATS2, ABL1, RPL38, TBX18, FOXH1, AGPAT2, PHF20, SH3BP2, EDNRB, FREM2, MRTFB, NKD1, FCGBP, ARNT, ARSB,
DCN, GJB2, NOTCH1, LZTR1, ANKRD11, HAT1, ATR, MMP20, ITGB4, PRICKLE1, AQP3, EHD1, HECTD1, GSK3B, TMEM67, MED31, TBX2, CENPA, HESX1, DMP1, DRC1, PAX8, CTSV, KRT10, NPR2,
CPLANE1, TTN, PAX7, EGR2, GNAQ, DNASE1L2, SGPL1, FOLR1, DMRT2, RIPK4, NOG, PRKRA, TBX1, PDS5A, FLG, CYP51A1, FLNA, PDPK1, DPH1, ACVR2A, CRAMP1, IFT122, ALDH1A3, FLVCR1, HOXD4,
MSX2, KAT14, ENAM, TRPC2, L1CAM, PBX1, NPPC, MET, LPAR1, ANXA1, GDF6, PITX2, SP8, LASP1, VEZF1, PAPSS2, CSK, RPSA, SRA1, NRP1, SEC23B, VEGFA, BMPER, LAMA2, SLC24A5,
COL1A1, CRK, MEN1, SKOR2, CDK5RAP2, DSCAM, KCNJ2, DAAM2, KLF2, KLK4, CSF1, CNBP, FZD2, HDAC8, BMP5, LMNB1, ZMPSTE24, MTHFD1L, TOM1L2, POR, SLMAP, LYST, NGFR, AXIN2, SMC3,
NME5, LRP5, FOXA2, WNT1, FGFR3, KRT6B, PLCB1, LAMB3, CHSY1, LRIG3, PDGFC, PPT1, ACVRL1, ZEB2, NPRL3, ATF5, IL4, HPS6, PYGO2, ATMIN, CKAP5, SOSTDC1, SP3, SOX9, XRCC2,
ASXL1, KIFAP3, NKX2-5, ITGAV, SLC24A4, POLH, NELL1, JAK1, BCL2, NFIA, SPRED1, CTSA, SIX1, FGF16, TCF15, GLDC, ECE1, SIK3, TWIST2, RDH10, GNAS, GCM2, CAPN6, HAND2, SALL4,
DISP1, SRC, COL18A1, RAF1, LGALS1, DDR1, CDON, ZNF521, FEZF2, ETV5, CASP3, FBLN5, APAF1, KIAA0586, RUNX2, SLC26A2, LGR5, FRS2, NFE2L2, ULK4, HSD17B7, SOX11, REV3L, SLC32A1, AKAP6,
PSIP1, COL2A1, CDKN1B, POMK, TTC21B, BMP7, CDO1, SMAD5, COL11A1, COL27A1, MAPK7, FGF18, HOXA1, SMG1, HYDIN, SMO, TCF7L1, TCF7L2, GLG1, PAX9, FIG4, OTX2, HIRA, NAPA, BHD,
MYCN, OTX1, LHX8, TRIM71, HMGA2, CDKN1C, OPA1, AKR1A1, MARVELD2, TUBB2B, DMRT3, AKAP13, AP3B1, SLC39A13, PTPN9, CTSK, POU3F4, ROR2, TYRP1, ALX3, LRRK1, GJA1, MECP2, THRB, XYLT1,
DLX2, LHX3, PTH1R, IGF2BP1, NABP2, CCL13, KMT2A, DST, EDNRA, GRB2, CISD2, FANCI, SETD5, GTF2IRD1, EXOC3L2, COL11A2, TFPI, POMGNT1, TCF4, DUSP6, TBXT, GLI3, COL10A1, GFY, EDA,
NSD2, PHEX, ALX4, KRT4, AGAP1, IDUA, EFNA5, LPAR4, NODAL, CRKL, TWIST1, ELP1, KAT6B, SMARCA4, NAGLU, TULP3, MIA3, ZEB1, GSC, STAG1, SFN, HHEX, KIT, MAF, IFT57,
PTK7, MAFB, LRP2, NOS2, GSK3A, FKRP, MGAT2, MEGF8, HPS1, GRHL2, TSHZ1, WNT5A, NCOA6, PLXND1, IHH, FST, SIM2, OSTM1, SF3B2, THRA, LMNA, ADAMTS2, NKX2-3, CHTOP, CTNNB1,
BCL11B, LAMA3, AMELY, ATXN1L, TP63, LMX1B, POU1F1, EGFR, KIF27, SLC8A1, ALKBH1, HSPG2, SLC39A1, APC, KRIT1, FBN1, BPNT2, MAST4, NDST1, LRP4, GALNT3, CCKAR, NECTIN1, MSX1, PCGF2,
COL7A1, FUZ, CLCN7, NFIB, PSAT1, FOXC1, CSNK2A1, TIPARP, BDNF, CACNA1S, CHUK, SC5D, RARG, TNF, NSUN2, RYK, DLL3, IGF2R, FGF8, SHH, FOXI3, RIPPLY3, PTCH1, IDS, DYM,
FIGN, NME7, NPY2R, IFT27, ALDH1A2, DIAPH1, CCN2, DKK1, FOXO1, MBOAT7, CYCS, DPCD, CDH5, ZIC5, GBX2, WNT9A, ITGA11, MMP16, BBX, HAND1, DLX6, GAS1, ASCL1, PRKG2, RND3,
ITGA6, IFT140, NXNL2, IFNG, TP53BP2, STK36, RARA, CBFB, FBXO11, FGF10, SLC35D1, EVC2, TGFB1, INSM1, NPHP3, PAPPA2, KRT16, DNM3OS, NKX3-2, DNM2, FGFR1, FANCA, B9D2, BBS1, SHROOM3,
PCSK6, SMPD3, EIF4H, GLCE, FES, INPP5E, JAM3, SPTBN1, UROS, TBX22, OSR2, TCOF1, ENG, GAB1, SIX3, CCDC39, ACAN, PRDM1, GLI2, DCTN5, KLF4, PEX2, TACC3, MIDN, TWSG1,
LARGE1, MSI1, SIRT6, PAK1IP1, TMEM107, INPPL1, SUPV3L1, FGF9, AK7, ITGB1, SNAI2, KDF1, HHAT, FBLN1, CDKN1A, CYP26B1, BMP4, EYA1, MEOX2, DSPP, MIGA2, HDAC7, EYA4, ERF, LRP6,
CDX1, SOX2, TBX15, CBS, MYH10, DNAH11, TRAF3IP2, GDF11, WDPCP, TDG, NPY1R, MAP3K7, FREM1, RB1, TBX3, MN1, SMOC1, CSF1R, LTBP3, FOXI1, SOX3, HOXA5, NPR3, HTT, FRAS1,
HLA-DOA, MTF2, SPRY2, PFAS, DDR2, TCTN2, AKAP9, BNC2, SOCS7, HRAS, FOXE1, CCND1, COX6A1, PSEN1, FOXC2, HES1, FOXF2, MBD4, MIR140, NEK1, OPA3, ARL6, KDM4B, ABCA12, SPRY4,
TGIF1, GSX2, SPEF2, ROBO1, SPTAN1, TRPM6, ARID3B, TRAF6, LDB1, E2F5, ZFAND5, FAM20C, KCNH2, MC1R, GNA11, GPR161, TNFSF11, CBX2, IRF6, PHC1, FEZF1, WDR19, LEF1, CDK2AP1, KIF3A,
DNMT3B, HOXB1, ACHE, DLX5, TAPT1, NIPBL, HMX1, PNN, SIRT1, CREBBP, SCHIP1, SMAD2, EIF3C, POU3F3, PAX1, SPARC, SETD2, PKDCC, CASK, CHRD, HPS4, MIB1, SLC20A2, RPS6KA3, HOXD3,
NCOA3, IFT80, KDM6A, CHD7, ZIC3, CECR2, CCM2, VHL, DLX1, SKI, EBF2, ATF4, SATB2, MECOM, C10orf120, CCN3, G3BP1, KRT2, SUCO, JAG2, LMO4, ANP32B, RAI1, NCSTN, PRRX1,
SLC4A2, PAX3, MNT, RERE, SPI1, BAZ1B, ST14, B9D1, BRAF, YBX1, SOS1, ADAM10, MBTD1, E2F4, PCSK5, BRD4, ASPH, DHRS3, MMP14, BBS4, TBC1D32
